GRHL2 (grainyhead like transcription factor 2)
Homo sapiens, ChEA3 tissue library, ovary

Content: genes co-expressed with the factor in samples of this tissue

Co-expressed genes (300):
ESRP1, EPCAM, ERBB3, NAALADL2, IQANK1, EHF, SH3YL1, PATJ, SPINT1, AC004453.8, RP11-14I2.2, GPR141, DLG3, CDH1, RP11-437B10.1, FNBP1L, IFIH1, TC2N, RGS6, RP11-9J18.1, KCNJ18, ILDR1, PROM2, MAL2, GRHL1,
CLDN7, F11R, CCDC149, ZDHHC21, BSPRY, RAPGEF5, KIAA1217, SCNN1A, SFT2D2, RP11-260N14.1, SLC24A3, MTND5P19, TMTC2, ELMO1, SPINT2, LILRP2, ZBTB10, INAVA, SLC39A12, PARP9, MTND4P35, EMX2, HNRNPA3P1, RP11-308D16.1, OCLN,
VTCN1, ASS1, ANKEF1, GALNT3, GPD2, CTD-2049O17.1, MTCYBP32, MTCO2P21, HTR2A, TNFSF10, MYO5C, RIGI, TRBV5-6, NCALD, HOMER2, ZNF704, DRC7, ARHGAP32, PIK3R3, NUB1, GGTA1P, GUSBP1, DTX3L, HDX, ZSWIM5P3,
ATL2, KB-1562D12.2, SUSD4, KDM7A, RP11-248J23.5, MFAP1P1, GS1-531I17.2, RP11-93M12.1, APOOP3, PLEKHG1, RP11-424E7.6, RP11-136I14.3, ZNF623, MBOAT1, ST13P5, AC010150.1, PARP14, PABPC1P9, RP3-343K2.4, ARFGEF3, RASEF, SLFN5, KRT8P3, RP11-524C21.1, CLEC6A,
ZNF252P, RP11-108N13.1, OR52U1P, RP11-3M1.3, FRK, LMO4, RP11-188I24.1, SPANXN5, YME1L1P1, RP3-455H14.1, DUSP21, STK3, ARID2, FTH1P11, STAT2, MREG, AC005086.2, VPS8, TRPS1, ELF3, RP11-451F14.1, ZFY, OR14K1, SHROOM3, YPEL2,
OR4N1P, MGAT4EP, DDR1, SERPINB13, PHC3, CEP350, SETP1, NFIB, TRBV5-1, DNAJC19P8, AC073150.6, RP11-532L16.1, SFR1P1, STOX2, MARK3P3, AC002075.4, ANKRD35, BTF3P12, RP11-336N8.2, CICP2, KLHL24, N4BP2L2, APPL1, AC002310.10, ETV6,
AC013268.3, RP11-453E17.4, KIAA0040, OR2V1, RPLP2P1, RP13-39P12.2, TAF9BP2, GUCY1A1, RPL12P21, CPEB3, RP11-158D2.1, AQP5, CDCA4P1, AC007064.22, PDXDC1, INPP5B, HNRNPDLP2, SETP7, HSPE1P27, IDH2, TRIM38, UBE2L4, RP5-849H19.2, CTA-326K9.1, RPS27P29,
RP11-646E18.3, FDPSP4, AOPEP, SLC19A4P, ZAR1L, AC006335.11, KMT2C, RP1-308E4.1, KB-1562D12.3, MIX23P5, RPS7P12, NIPAL2, RP11-255B23.1, FAM47DP, RP11-609L23.2, NHSL3, TMED10P2, RP11-679I18.4, RP11-341D18.5, OR4A11P, CP, RASSF9, PSMA2P1, RP11-419M24.1, GOLPH3L,
RP11-262M14.2, CDH3, XKR3, CLDN4, ZNF250, CBX5P1, ZNF257, GGT6, SLAMF9, FGFR2, SAP18P2, ASH1L, DAND5, DCAF13P1, RP11-252I14.1, RNF212B, RP11-179A10.2, AC108059.4, JRKL, ACP6, NCOA2, GSTT4, ESRRG, EPS8L1, KRTAP5-4,
CTC-303L1.1, VN2R3P, ST14, USP54, PDCL3P5, RPS27P23, RP11-123N4.4, NUBPL, SIX4, ST6GAL1, TTC17, IRF2BP2, RPL23AP80, ZNF608, AC093106.6, CD8B2, SPICE1, FRG1KP, SYNE2, ATF7IP, VDAC1P5, APOL4, TARM1, RP11-618P13.1, RP11-403P17.5,
HOXB4, EBAG9P1, RP13-383K5.4, AP1M2, RP11-340M11.1, MRPS35P3, RP11-272L13.4, FP325317.1, RP13-177J6.4, GBP4, MORC4, PTMAP2, RP11-417N10.5, CFAP45, TMEM65, RP11-313I2.5, BMPR1AP1, RP11-393I2.2, ARHGAP26, LY6E, EIF4E3, NMNAT1, UNC93B6, HID1, AFTPH,
SYBU, RP11-20I20.1, SOX17, C6orf132, POMK, CLMN, EIF2AK2, CTXND1, MAP3K1, IFI44L, ST6GALNAC5, UBR5, ZNF397, SMARCA2, PRSS8, AC015688.3, MSMP, LRRC1, IFI44, KDM5B, TBL1XR1, PELI2, RP11-347C18.1, RAD1P1, ADGRG1
